Organism: Mus musculus
Source: CellMarker 2.0
Tissue: Spleen
Condition: normal

Marker genes (3):
- Cd4 (CD4 antigen): company (PMID )
- Ptprc (protein tyrosine phosphatase receptor type C): company (PMID )
- Cd3e (CD3 antigen, epsilon polypeptide): reported as CD3; company (PMID )

Cell type: CD4+ T helper cell, Spleen
Cell Ontology: CL:0000492
